Selenium pathway
Homo sapiens, Enrichr library BioPlanet 2019

Set type: genes taking part in a curated pathway
Resource: https://tripod.nih.gov/bioplanet/

Genes (60):
- APOA1 (apolipoprotein A1)
- PLAT (plasminogen activator, tissue type)
- SAA4 (serum amyloid A4, constitutive)
- MTR (5-methyltetrahydrofolate-homocysteine methyltransferase)
- PRDX1 (peroxiredoxin 1)
- MTHFR (methylenetetrahydrofolate reductase)
- ICAM1 (intercellular adhesion molecule 1)
- LDLR (low density lipoprotein receptor)
- GGT1 (gamma-glutamyltransferase 1)
- PLG (plasminogen)
- DIO1 (iodothyronine deiodinase 1)
- HBA2 (hemoglobin subunit alpha 2)
- ALOX5 (arachidonate 5-lipoxygenase)
- PRDX2 (peroxiredoxin 2)
- CCL2 (C-C motif chemokine ligand 2)
- XDH (xanthine dehydrogenase)
- ABCA1 (ATP binding cassette subfamily A member 1)
- FLAD1 (flavin adenine dinucleotide synthetase 1)
- PNPO (pyridoxamine 5'-phosphate oxidase)
- CAT (catalase)
- SOD3 (superoxide dismutase 3)
- IFNG (interferon gamma)
- NFKB1 (nuclear factor kappa B subunit 1)
- SERPINE1 (serpin family E member 1)
- PRDX5 (peroxiredoxin 5)
- ALB (albumin)
- SAA2 (serum amyloid A2)
- PRDX3 (peroxiredoxin 3)
- INS (insulin)
- IL1B (interleukin 1 beta)
- RFK (riboflavin kinase)
- KYNU (kynureninase)
- NFKB2 (nuclear factor kappa B subunit 2)
- F7 (coagulation factor VII)
- ALOX15B (arachidonate 15-lipoxygenase type B)
- SCARB1 (scavenger receptor class B member 1)
- INSR (insulin receptor)
- CBS (cystathionine beta-synthase)
- SOD2 (superoxide dismutase 2)
- PTGS1 (prostaglandin-endoperoxide synthase 1)
- PTGS2 (prostaglandin-endoperoxide synthase 2)
- APOB (apolipoprotein B)
- HBA1 (hemoglobin subunit alpha 1)
- SAA1 (serum amyloid A1)
- GSR (glutathione-disulfide reductase)
- SERPINA3 (serpin family A member 3)
- SAA2-SAA4 (SAA2-SAA4 readthrough)
- IL6 (interleukin 6)
- CRP (C-reactive protein)
- KMO (kynurenine 3-monooxygenase)
- RELA (RELA proto-oncogene, NF-kB subunit)
- HBB (hemoglobin subunit beta)
- PRDX4 (peroxiredoxin 4)
- ALOX5AP (arachidonate 5-lipoxygenase activating protein)
- CTH (cystathionine gamma-lyase)
- SOD1 (superoxide dismutase 1)
- MPO (myeloperoxidase)
- TXN (thioredoxin)
- TNF (tumor necrosis factor)
- F2 (coagulation factor II, thrombin)
